Organism: Homo sapiens
Source: Human Reference Atlas ASCT+B tables
Organ: allen brain

Gene markers (9):
F11-AS1 ADAMTS16 LAMA2 AC073091.3 GABRG1 AC080079.2 SCHLAP1 AL450352.1 RORB

Cell type: L4 intratelencephalic projecting glutamatergic neuron, allen brain
